Phenotype: Bull's eye maculopathy
Species: Homo sapiens
Database: Human Phenotype Ontology gene annotations
Description: Progressive maculopathy characterized by concentric regions of hyper- and hypopigmentation, with an initial foveal sparing and whose appearance is said to resemble the central target of a dart board.
Identifier: HP:0011504
Parent terms: is a Abnormal macular pigmentation

Genes with this phenotype in their diseases (15):
- CLN3 (CLN3 lysosomal/endosomal transmembrane protein, battenin): retinitis pigmentosa 101 (OMIM:621548, 1/1)
- MAK (male germ cell associated kinase): retinitis pigmentosa 62 (OMIM:614181, 1/8)
- RP2 (RP2 activator of ARL3 GTPase): retinitis pigmentosa 2 (OMIM:312600, 7/25)
- PROM1 (prominin 1): cone-rod dystrophy 12 (OMIM:612657)
- TMCO1 (transmembrane and coiled-coil domains 1): craniofacial dysmorphism, skeletal anomalies, and impaired intellectual development 1 (OMIM:213980, occasional)
- VPS13B (vacuolar protein sorting 13 homolog B): Cohen syndrome (OMIM:216550, 5/9)
- UBAP1L (ubiquitin associated protein 1 like): Zeitz-Han retinal dystrophy (OMIM:621558, 1/1)
- ABCA4 (ATP binding cassette subfamily A member 4): cone-rod dystrophy 3 (OMIM:604116, 4/12); severe early-childhood-onset retinal dystrophy (OMIM:248200)
- RPGRIP1 (RPGR interacting protein 1): Leber congenital amaurosis 6 (OMIM:613826, 1/9)
- CRLS1 (cardiolipin synthase 1): combined oxidative phosphorylation deficiency 57 (OMIM:620167, 3/4)
- IMPDH1 (inosine monophosphate dehydrogenase 1): retinitis pigmentosa 10 (OMIM:180105, 1/1)
- MFSD8 (major facilitator superfamily domain containing 8): macular dystrophy with central cone involvement (OMIM:616170, 2/4)
- RAX2 (retina and anterior neural fold homeobox 2): cone-rod dystrophy 11 (OMIM:610381)
- TLCD3B (TLC domain containing 3B): cone-rod dystrophy 22 (OMIM:619531, 1/4)
- HARS1 (histidyl-tRNA synthetase 1): Usher syndrome type 3B (OMIM:614504, 3/3)
